Set: Cartilaginous exostosis
Species: Homo sapiens
Database: Enrichr library DisGeNET
Set type: genes associated with a disease
Resource: https://www.disgenet.org

Genes (19):
- SDC2 (syndecan 2)
- BCL2 (BCL2 apoptosis regulator)
- HTC2 (hypertrichosis 2 (generalized, congenital))
- HSPG2 (heparan sulfate proteoglycan 2)
- BMP2 (bone morphogenetic protein 2)
- EIF3K (eukaryotic translation initiation factor 3 subunit K)
- EXT2 (exostosin glycosyltransferase 2)
- IHH (Indian hedgehog signaling molecule)
- PTHLH (parathyroid hormone like hormone)
- GPC3 (glypican 3)
- BGLAP (bone gamma-carboxyglutamate protein)
- ATL1 (atlastin GTPase 1)
- CLCN5 (Cl-/H+ antiporter 5)
- EXT1 (exostosin glycosyltransferase 1)
- IBSP (integrin binding sialoprotein)
- FGFR3 (fibroblast growth factor receptor 3)
- S100A4 (S100 calcium binding protein A4)
- PTPN11 (protein tyrosine phosphatase non-receptor type 11)
- SPP1 (secreted phosphoprotein 1)
